Outer Medullary Collecting Duct Principal Cell, kidney
Homo sapiens, Human Reference Atlas ASCT+B tables

Located in: Collecting Duct (Outer Medulla)
Organ: kidney
References: PMID:31249312, PMCID:PMC6597610; https://doi.org/10.1038/s41467-019-10861-2; PMID:31689386; https://doi.org/10.1016/j.devcel.2019.10.005; https://doi.org/10.1172/jci.insight.133267

Gene markers (5):
- AQP3 (aquaporin 3 (Gill blood group))
- FXYD4 (FXYD domain containing ion transport regulator 4)
- AQP2 (aquaporin 2)
- SCNN1G (sodium channel epithelial 1 subunit gamma)
- GATA3 (GATA binding protein 3)

Protein markers (1):
- AQP2 (aquaporin 2)
